ISL2 (Homo sapiens): relations recorded in curated interaction databases

ISL2 interacts with ARIH1 (IntAct/BioGRID) [PMID 28514442, 33961781]; BCL9 (BioGRID) [PMID 24981860, 33961781]; BCL9L (BioGRID) [PMID 24981860]; C1orf52 (BioGRID) [PMID 33961781]; COPS5 (IntAct/BioGRID) [PMID 21145461]; COPS7A (BioGRID) [PMID 33961781]; DST (BioGRID) [PMID 33961781]; EIF1AD (BioGRID) [PMID 33961781]; ERG (IntAct/BioGRID) [PMID 35140242]; IDI2 (IntAct/BioGRID) [PMID 26186194, 28514442]; IFNA10 (IntAct) [PMID 33179750]; IFNA21 (IntAct) [PMID 33179750]; IFNA4 (IntAct) [PMID 33179750]; IFNA7 (IntAct) [PMID 33179750]; ISL1 (BioGRID/HPRD) [PMID 9452425]; LDB1 (IntAct/BioGRID) [PMID 24981860, 32296183, 33961781]; LHX1 (IntAct/BioGRID) [PMID 35140242]; LHX2 (IntAct/BioGRID) [PMID 35140242]; LHX3 (IntAct/BioGRID/HPRD) [PMID 9452425, 33961781, 35140242]; LHX4 (IntAct/BioGRID) [PMID 24981860, 26186194, 27820671, 28514442, 33961781, 35140242]; LHX8 (IntAct/BioGRID) [PMID 35140242]; LMO1 (BioGRID) [PMID 33961781]; LMO2 (IntAct/BioGRID) [PMID 28514442, 33961781]; LMO3 (BioGRID) [PMID 33961781]; LMO4 (BioGRID) [PMID 24981860, 33961781].
ISL2 interacts with LMX1B (BioGRID) [PMID 33961781]; MFAP4 (BioGRID) [PMID 33961781]; MKRN2 (BioGRID) [PMID 32460013]; ORC6 (BioGRID) [PMID 24981860]; PICK1 (BioGRID) [PMID 33961781]; PSME4 (BioGRID) [PMID 33961781]; PYGO1 (IntAct/BioGRID) [PMID 24981860]; RAD18 (BioGRID) [PMID 33961781]; RNF187 (BioGRID) [PMID 33961781]; SOX2 (IntAct/BioGRID) [PMID 35140242]; SP7 (IntAct/BioGRID) [PMID 35140242]; SSBP2 (IntAct/BioGRID) [PMID 24981860, 26186194, 28514442, 33961781]; SSBP3 (IntAct/BioGRID) [PMID 24981860, 26186194, 28514442, 30833792, 33961781]; SSBP4 (IntAct/BioGRID) [PMID 26186194, 28514442, 33961781].